# thromboangiitis obliterans

Organism: Drosophila melanogaster
Source: Alliance of Genome Resources disease annotations
Evidence codes: IEA electronic annotation

A non-atherosclerotic, inflammatory thrombotic disease that commonly involves small and medium-sized arteries or veins in the extremities. It is characterized by occlusive THROMBOSIS and FIBROSIS in the vascular wall leading to digital and limb ISCHEMIA and ulcerations. Thromboangiitis obliterans is highly associated with tobacco smoking.

Associated genes (2):
- Dh44-R1 (Diuretic hormone 44 receptor 1): marker via orthology, IEA based on Crhr1 (Rno)
- Dh44-R2 (Diuretic hormone 44 receptor 2): marker via orthology, IEA based on Crhr1 (Rno)

Identifier: DOID:12918
Synonyms: Buerger's disease; Buerger disease; presenile gangrene; thromboangitis obliterans
Parent terms: is a peripheral vascular disease; is a vasculitis; is a Arterial Occlusive Diseases
